Organism: Homo sapiens
Source: Human Reference Atlas ASCT+B tables
Organ: allen brain
References: Siletti, Kimberly et al. 2022. "Transcriptomic diversity of cell types across the adult human brain." bioRxiv. https://doi.org/10.1101/2022.10.12.511898; https://doi.org/10.1101/2022.10.12.511898

Gene markers (2):
IL1R1, SRGN

Cell type: VendV_17, allen brain
Located in: brain
